Pseudomonas paraeruginosa PA7: curated Gene Ontology annotations
Source: UniProt-GOA
Evidence codes: IDA direct assay; ISS sequence or structural similarity

L-tryptophan catabolic process (biological process, GO:0006569)
- kynB (Kynurenine formamidase): involved in, ISS

acyltransferase activity, transferring groups other than amino-acyl groups (molecular function, GO:0016747)
- PSPA7_5587 (L-methionine sulfoximine/L-methionine sulfone acetyltransferase): enables, IDA PMID:17253769

arylformamidase activity (molecular function, GO:0004061)
- kynB: enables, ISS

protein homodimerization activity (molecular function, GO:0042803)
- hemF (Oxygen-dependent coproporphyrinogen-III oxidase): enables, ISS

transaldolase activity (molecular function, GO:0004801)
- tal (Transaldolase): enables, ISS
